Organism: Mus musculus
Source: Enrichr library MGI Mammalian Phenotype Level 4 2024
Set type: genes associated with a phenotype
Resource: http://www.informatics.jax.org/

Genes (67):
Aicda Aplf Arid3a Atm Bach2 Batf Bcl3 Ccr7 Cd37 Cd3e Cd40lg Cd79a Clptm1l Cyld Cyren Dbr1 Cr2 Dock2 Ercc1 Esr1 Exo1 Fam72a Fli1 H2ax Hoxc4
Icosl Ifngr2 IGHA1 Ighm Il2 Il21 Il2rg Rif1 Irf4 Lta Ltb Lyn Map3k14 Mdc1 Mir155 Mre11a Msh2 Nfil3 Nfkb1 Nfkb2 Pms2 Prkdc Ptgs2 Rag1 Rnf168
Rnf8 Ruvbl2 Sesn1 Smad7 Sppl2a Stat6 Swap70 Tnf Tnfrsf13b Tnfsf13 Trp53bp1 Ung Vav2 Xrcc5 Zap70 Zc3h12a Zeb1

Gene set: Abnormal Class Switch Recombination MP:0004816
